Gene set: melanoma cell line
Species: Homo sapiens
Database: Harmonizome dataset TISSUES Text-mining Tissue Protein Expression Evidence Scores
Set type: tissue
Association: protein-tissue associations from automated text-mining of biomedical literature
Measurement: association by text-mining

Genes (1378):
TYR, MITF, PMEL, TYRP1, MLANA, TP53, HLA-A, CASP3, MMP2, MELTF, FN1, NRAS, AKT1, HRAS, ANXA5, DCT, MC1R, BAX, KRAS, IL6, IFNA1, LOX, MMP9, STAT3, TNFSF10,
CDKN2A, HLA-B, CASP8, MAGEA3, IL2, RAB8A, CD44, CCND1, CDK4, MIA, BIRC5, VEGFA, CASP9, ABCB5, PARP1, CSF2, CDKN1A, BCL2L1, CD4, XIAP, SEBOX, PLG, MIR211, CSPG4, ICAM1,
TNF, DIABLO, MCAM, SAT1, CDH1, MAGEA1, HPSE, PTEN, STAT1, TIMP2, BCL2L11, NLE1, MLXIPL, JUN, BRAF, IL1A, POU3F2, CDH2, HLA-C, FGF2, CREB1, TGFB1, BIRC7, TIMP1, MAGEA6,
PLAT, IFNB1, CDK2, OSM, MMP14, CTSB, MTOR, SRC, SLFN13, BCL2, IFNA2, ZHX2, ITGA4, SOX10, FAP, IL1B, PAX3, MCRIP2, TTC4, MMP1, ADGRG1, FASLG, PLAU, TF, GPI,
APAF1, LIF, SSX3, MDM2, AMFR, SERINC3, BRMS1, SLFN14, FLNA, BRMS1L, HSPA4, MYO18A, GNG2, MYC, TRPM1, ZNF287, ENPP2, DSN1, LGALS3, ITGAV, EDNRB, PRSS8, B2M, OCM, RAC1,
PTGS2, IRF1, REL, KLRK1, HDAC9, SSX8P, GADD45B, FLT1, NFKBIA, ADAM15, RAC3, EPHA2, SSX6P, JAK2, AIFM1, EGFR, CXCL1, CSE1L, MET, IL24, CD86, LPO, HSP90AA1, SLFN5, TSPO,
CD63, THBS1, IL10, LAMP1, FOS, POMC, DEPTOR, NGFR, ITGA2, ABCB1, XAF1, CD80, SLC35G2, CASP2, MGAT5, MIR137, PPP1R14B, ATM, MNT, TOP1, CTNNB1, CIITA, FAM78A, CCNB1, CDK6,
NAT8, H2AX, PRF1, IFIT2, VCAN, SOCS1, CDK1, EIF2AK3, CXCL8, PIMREG, CDKN2B, SRSF1, MMP28, GLB1, STAT2, OPN4, CDC25A, TUBBP5, ABCB8, CTC1, BIRC2, BANP, CALR, ERBB2, CENPF,
CSAG3, CSAG2, TIMP3, PROM1, PRAME, IGF1R, NCAPG2, NCAPH, CHEK1, HNF1B, KDR, VPS16, SSX1, GADD45A, HLA-G, IFNG, MCL1, CD40, TUBBP1, SOCS3, CSF1R, SLITRK2, ENPP6, SSX5, BSG,
IFI16, HLA-DRB1, IGHV3-30, MIR203A, WDR46, CD276, LGALS3BP, TOP3A, VEGFC, SOD2, TYK2, ST8SIA1, MAPK8, ABCG2, FAM120B, CTAG2, DSCR8, GPNMB, PTPN11, LGALS1, PCNA, TNFRSF10A, BST2, ITGA5, ARHGAP27,
MAGEC3, IL6R, SP1, EGR1, ACTG1, PCCA, COL18A1, CD226, SSX4, RASSF1, TFRC, SSX4B, HLA-E, HSPB1, PCDHB16, JAK1, IL4, CXCL12, PTK2, CIMIP1, IGF1, PXN, MAGEC1, MGMT, POLR1E,
TGM2, CALHM6, LGALS7, VCAM1, GALNT14, B4GALNT1, MSH4, CFI, VDR, UPRT, HBA2, DKK1, NME2, RAD51, GZMB, HBA1, ITGB3, CNNM1, CCND3, EIF4A1, IFNA4, ABCF2, CDKN1B, EPHX3, CASP4,
PPARG, MAPK3, REC8, ABCF3, IL18, F3, SNX16, ATR, TFAP2A, BECN1, TYMS, SASH1, CAPN3, MAP3K9, SLFN11, SLC25A29, ANXA2, NCR1, ETS1, NIBAN2, MMP13, SKI, GSTA1, MT1A, AXL,
HLA-DRB4, ANTXR1, IL20RA, ACOD1, SERPINB2, JAG2, NOTCH1, CDC25C, IKBKB, RAB27A, IGF2BP1, S100A2, SPP1, ZFYVE16, HIF1A, HSPA6, NME4, NME3, MSH2, PTPRD, HIPK2, GSTA3, LUM, CRYBG1, BLM,
MYO5A, GSTA4, GSTA2, TYRO3, THAP5, CXCL10, CD69, ZEB1, WFDC1, TGFB2, IQGAP1, CD40LG, RPL41, CDC7, MAML1, IL15, S100A6, FOXP3, MYB, ERBB3, NES, IFNA21, ARID4A, ALB, CAT,
OCM2, NGF, CD82, CCR7, PLA1A, UBE3C, AAMP, SSR4, DERL3, DBF4, STK17A, CDK9, SELP, GINS1, SLC27A3, MTAP, IFNA17, TLR3, SIK2, KIT, STX17, TBX2, CD151, TLR9, MX1,
C19orf48P, DPH3, CD38, IL6ST, EIF3CL, XRCC6, GNAQ, ITGAM, DNTT, PLXNC1, WNT3A, TXNIP, RB1, HSPBAP1, EPHA3, VPS39, RRAGD, IL36A, F2, PBK, HSF1, YY1, GSDMC, ADAM9, NME1,
CTLA4, ASS1, AXIN1, RAB23, MOCOS, CTSS, TCF20, CTSL, PTRH2, CCN1, F2R, PPP1R14C, MLH1, MAP2K2, SP6, WT1, DENND2D, CALM1, RPS6KB1, CXCR3, SACK1D, CAV1, HLA-DRB5, HAX1, MGAT3,
PLD1, TPM3, AP1S2, MAGEA12, NCK2, DNMT3B, TNFRSF1A, DDB2, EDN3, MICA, VEPH1, ACTB, PTPN12, PDGFRB, BLVRB, SPARC, NQO1, ARL6IP4, PRUNE1, PDGFA, FLNC, CD83, CD58, CALM3, CALM2,
TRIM6-TRIM34, COL21A1, TRIM34, ING1, BCL2A1, FCGR1A, CASP10, WSB2, SAPCD2, ITGAL, RARS1, ST8SIA6, PNMA2, S100B, TAP2, CDK13, GNGT1, CDC50B, ODC1, FABP7, BAALC, TFPI2, ABCF1, GAK, PEBP1,
GPRASP1, ST3GAL5, DOT1L, FTL, TNFRSF10B, TAPBP, RHOB, EIF4EBP1, GAS6, HMOX1, NEU3, KDM5A, CANX, SSR3, IL10RA, FXYD5, PLK1, CXCR4, PAX7, ATF1, INA, EFNA1, JUND, MRPL40, FAT4,
MMP8, IL2RA, SCGB1D1, RIN1, BRCA1, CCL2, ERN1, CD163, CD34, IL20RB, FNDC1, CDC42, LYZ, TERT, NRP1, CDCA2, VCL, NANOG, ATG7, SHC2, AIM2, LRATD2, HDC, CDK11A, EIF3C,
MYADM, TFAP2E, GRM1, DHFR, TXNRD1, RACGAP1, IRF9, KRT35, NLK, CCR5, PSMB2, DPP4, TOP1MT, CFL1, IER5, MAGEA10, SDC2, ETV4, GAPDH, CHPF, CCN4, VENTX, JAM3, TGFB3, ANAPC1,
VWF, WEE1, STK11, LGALS9, PAQR3, TRAF7, MIR145, SOCS2, ID1, ZNF224, RPS27L, ANG, SIPA1, NUDT21, HSP90B1, SMUG1, PHRF1, SPANXA1, SPANXA2, SPRY2, LONP1, CDH3, MIR31, ISG15, ILKAP,
CD9, NDRG2, GCNT4, PIAS4, SKA1, BRCA2, CCL21, MYD88, PRKN, CTSD, ILK, ADAM17, FGF1, MAGEA8, SSX2B, TNC, HGF, DIDO1, EFNA5, CDH20, MYBL2, TLR4, LTA, KRT32, EVI2B,
SRPX, UGCG, ARHGEF17, GIPC3, MAGEA4, HLA-DQB3, RAPGEF3, CAB39, IDO1, NR3C1, CD36, GSR, PTPRU, XBP1, MMP7, DHRS1, INS, ADAM10, FGFR3, MARCKS, SCNN1A, ITGA6, B3GAT1, IL21, CIP2A,
CEACAM1, USP18, TSR2, ITGA10, GPR4, FLNB, ANXA1, PHF19, SERPINF2, DNMT1, SDC1, SKP1, RPS6, FZD3, GBP5, RELA, IRF2, ARAF, MAP3K14, DNAJB4, HRG, MAP3K20, RNASET2, CCR2, OPN1SW,
EPHB4, HSPH1, HSPA8, MAN2A2, C1QBP, IGSF8, CASP6, TP53INP1, GGT2P, EVI5, SPRY4, NCAM1, DDIT3, GNA11, BBC3, CMTM5, PPP1R3B, SELE, PGF, ERAP2, PDIA3, CCL5, BZW1, PLAAT4, NBPF10,
SMARCB1, FASN, LDLR, THBD, WNT5A, CARD17P, FOXD3, KCNRG, BEAN1, PKD1, GCNT1, SRXN1, MIR27B, FAXDC2, CCNC, SEPTIN4, TOX2, DPT, FBXW7, BMF, AGER, HLA-DQB1, TRAF4, MLPH, ACKR5,
GCNT2, IFIH1, BCL3, CHRM3, TLR7, BDNF, KISS1, HSPA1B, ACD, TXN, ARHGAP1, ALOX12, MAPK1, MSH6, PDGFC, RAD50, ABCE1, EZH2, ABCA5, ABCD4, ABCA12, CYP2R1, ABCA7, TCF12, ABCB6,
CYP27B1, PMS2, MYO1B, HOXC11, AXIN2, CCDC27, DCD, TFAP2C, ARF6, L1CAM, ZC3HC1, PAOX, ECM1, AIRE, FUT5, ITGA1, RAB37, CUL5, BUB1B, PTGDS, ANKRD6, FOXN3, CCDC6, CDK10, CCNF,
THRA, CDC6, PDCL, NNT, CD47, FANCD2, HMGA2, THTPA, CHRNA4, CUTA, RAD52, GALNT1, PRDX1, SP8, CUL4A, PTN, NPC2, RAD17, SMARCA4, SMARCA2, ABCB4, RECQL5, PKD1P6, RAB13, ABCC4,
PRKD1, ADAM23, ANGPTL4, RECQL, IFNL1, CRYZ, GGT1, PTAFR, XRCC3, CASP5, PPARD, NOTCH4, ANTXR2, RORC, FUT3, CDC20, NID2, RAD18, SYTL4, PROX1, CDH5, PLPP3, SLC22A3, RLBP1, SLC22A2,
ITGB1, HPRT1, ADAM22, FCGR2B, GZMK, SPAG11A, ABCC2, RPSA, SPAG11B, WRNIP1, GGT6, CTSH, PGM3, GGTLC1, FANCC, GDF3, MN1, PPIA, GGT5, HTRA2, HLA-DMA, GGT7, RBBP4, MRTFA, SLC22A1,
RGS19, PCLAF, PEPD, GLYAT, TPP2, THY1, PDGFB, CSTA, BUB3, AP1M2, SLC25A4, MIRLET7B, GGCX, PCDHGA10, H4C3, H4C2, H4C1, H4C6, H4C5, H4C4, H4C12, H4C11, H4C9, H4C8, H4C15,
H4C14, AP2M1, SERTAD1, H4C13, H4C16, MMACHC, XPO1, GSDME, LIG1, TRIM37, SEC23B, GPR143, FCGRT, GCLC, NDRG1, PNMA6A, CLTC, NME1-NME2, ROS1, EEF1D, ETFA, RPS27, ABI1, FZD5, AGR3,
SNAI3, ITIH3, RPLP1, TACR1, PSMD14, HSF2, KIR2DL4, P4HA2, ALDOA, VASP, MSN, RRH, UQCRC1, UGT2B10, STMN1, SCNN1G, LIG3, GAL, CDY2A, WDR83, BUB1, MXD1, UBR5, UBE2D3, PSMA5,
AHCYL1, FAS, POLI, PCDH1, CDKN2D, KCNJ1, STAT5A, SNCA, NPTXR, ITGB6, GADD45G, HAVCR2, SRSF9, AK6, GCLM, ATF2, RHAG, LGSN, TSC1, UBN1, HNRNPA2B1, GNAT1, HMGN1, ITGA3, CD177,
MMD, KIFBP, CDK7, MLLT6, DEFB105B, NBEA, DHODH, RIPK4, DCK, OPN5, ITGB7, PRPF19, CSMD1, MLLT3, PPIF, APOBEC3A, PA2G4, CAST, HSF4, GNAT2, NOP2, CDY1B, IRAK2, MUC4, PPP2R1A,
YWHAG, GCAT, CUX2, PMAIP1, HAS3, AFF1, PLIN2, UGT2B7, SIRT2, IL19, UCN, TNFRSF11B, TRPV4, MIR19A, KREMEN1, SMPD1, MAP1LC3B, ABCC11, MECOM, MSMB, CIDEB, ENDOG, KHSRP, SESN2, NAPA,
FADD, COBL, KLF10, BMP7, GPX2, CAMLG, CD27, CIAPIN1, MLLT1, GUSB, KDM4B, H2BC26, H2BC18, TMSB4X, H2BC9, H2BC5, KIN, SGK1, TRPM8, H2BC1, SLC30A2, P2RX7, KLRC2, TRIM28, LINS1,
FSCN3, H2BC7, H2BC4, OGDH, MAP3K5, CLTRN, PTER, PARP2, WAS, FSCN2, MORF4, CD2AP, GNAZ, BAIAP2, TNFRSF10C, HNRNPDL, HDAC2, GRIN3B, EFHD2, CFP, LAMP2, MBOAT2, FLT4, HSPA1L, SRY,
MAEA, GLRX2, RDX, KIF5B, PSMB5, HNRNPC, CD79B, CRHR1, GLIS2, TNFAIP8, CD19, ACTR2, LGALS7B, CD81, HTN3, CTF1, RUNX3, ELAVL1, RARB, MYO1E, IRS1, SCARB2, MIRLET7C, ATG5, ARG1,
GFI1B, MYO1C, NEIL1, MMP25, IMPDH2, HBEGF, KLRB1, DNASE1, CCR4, TYROBP, YES1, CBS, RTN4R, PCSK9, DSG2, STAB1, STX7, HAS2, KRT14, HYOU1, CD2, CSF2RA, KLKB1, EEF2, TRAF6,
ADRM1, ENO1, SLC11A2, HAL, GPR55, HSPA1A, GML, SLC30A4, GYPC, RNASE3, TNFSF13B, CTRC, HDAC7, IGHV4-34, SGK3, KRT75, MCM8, KIFAP3, E2F3, CLDN3, CILK1, RNF7, ISL1, MOGS, DHRS9,
CCND2, PAK1, TPPP, IGF2R, ESAM, CD244, IGF2BP3, GPR176, DLC1, RPL32, MIR210, PRDX4, NPM1, IRAK4, SLAMF6, HDAC8, SCARB1, F10, AQP2, FDPS, ATP8A1, LAMC1, CXCL16, EFNB2, F7,
JAG1, CYTH2, GART, ARHGEF6, TSC2, BIRC3, PLIN3, IARS1, ULK1, MLYCD, DLG5, PLP2, PAX9, IQGAP2, MYH7, IGFBP7, OPN3, VPS72, UNC5B, CENPE, STAP2, ICOSLG, LIFR, PSME1, GPLD1,
DDR2, TBC1D4, PAX4, CISH, NFYA, LILRB1, CLDN4, CDKN2C, RFK, ARNT, IL11, AGR2, DUSP5, TIPARP, TAGLN, DDT, ADAMTS2, AGPAT2, CD248, SLC5A4, CHRM1, PSCA, FSCN1, PTPN2, SLC35A2,
LYVE1, MVP, HFE, CLU, CYP24A1, ARHGAP35, DDX53, MAP3K7, LIMK1, NLRP3, DBN1, GYPE, PIK3C3, POU4F3, FTSJ1, TXN2, TRRAP, FCER2, BTLA, CXCL6, TLE1, UBE2D2, SFRP1, TAC1, GRM8,
RNPEP, ITGB8, DNAH8, UGT1A3, CTSG, ABCC1, BCAN, GZMM, GNRH1, TNFSF11, MRC1, ASPM, CLEC9A, CSNK2A1, PARD3, IL3, CD1D, IDH1, CES2, CASP7, DDIT4, DDAH1, ULBP2, CSF1, WNT1,
TPM1, PRB3, PC, MX2, SEPTIN6, NR3C2, IMPA1, CX3CL1, WARS1, PIK3CD, LAMA5, GRIA4, SEMA6C, SOX4, IFNAR1, VDAC1, EPGN, GLRX, UGT1A7, CXCL2, AHCY, KLRG1, KITLG, PVR, EPOR,
UGT1A10, UGT1A8, UGT1A5, DDR1, UGT1A4, ERBB4, SDHAF2, POU4F2, DNAJA1, ROBO1, P2RY2, HSPA9, ZNF347, HGS, KRT15, EIF2AK1, S100A4, POLDIP3, LMAN1, SPA17, NSL1, SUV39H1, TSG101, CCNT1, UGT1A9,
SELPLG, MGP, CCL3, NOG, FAIM2, DOK1, WNT3, PIM2, PIK3CA, VIM, PRKDC, SERPINB5, PI3, IFT122, SCNN1B, PRLR, PARK7, MYCL, ATP11A, PDPN, IGLV2-14, GBA1, CSTB, F5, HVCN1,
KLRD1, RASD1, CEBPE, ZFYVE9, TGFA, TMEM132D, TPT1, KLRC1, BMP2, TPMT, FUT7, PIK3CB, HMGB1, HSP90AB1, PINX1, PLEK, NT5C, TMPRSS4, SLC31A1, OLFM4, BATF3, SYK, SLC38A2, MIF, ALDH1L1,
HDAC3, DEFB4A, MGAM, FKBP5, EIF5A, H3-7, SIRT1, IGBP1, UGT1A1, MAP2K3, MEIS1, PRDX3, H3-3B, H3-3A, CTNND1, IGLL5, TCF4, SLC5A8, ITGA7, SUFU, IFNAR2, TMEM11, SERPINA2, TOX, MXI1,
PDCD4, ATP5F1B, DHDH
